b-lymphocyte
Homo sapiens, Harmonizome dataset TISSUES Experimental Tissue Protein Expression Evidence Scores

Any of the lymphocytes that have antibody molecules on the surface and comprise the antibody-secreting plasma cells when mature. (BRENDA Tissue and Enzyme Source Ontology, BTO_0000776)

Set type: tissue
Association: protein-tissue associations by integrating evidence from experimental studies
Measurement: association by data aggregation

Genes (156):
NKTR, FLNA, CELF6, AHNAK, AHNAK2, NHERF4, GCC1, GPI, NRIP1, IQGAP1, GDAP1L1, PRPF8, RNF17, VPS13C, EIF3A, CEP250, TPR, KIF20B, PTPRC, SLF2, CLTC, ATM, GCN1, NAB1, INPP5D,
WDFY4, BOD1, UBR4, SMCHD1, MCL1, KLHL17, BOD1L1, DOCK6, LRPPRC, COPA, VCL, ZFC3H1, RAD50, SLC9A1, CCT8, CSE1L, RNF41, IARS1, AKAP13, KTN1, CCT3, CCT5, HTT, CCDC88A, SART1,
MYO1G, HIP1R, EHD1, DDB1, PDIA2, USP24, ARHGEF1, CNOT1, ITPR2, ITPR1, TTC7B, KIFAP3, HSPA9, IARS2, TPP2, SF3B1, SF3B2, UFL1, PDS5A, CAPN1, SND1, SART3, SLC9A2, SLC9A4, SUPT6H,
FMNL1, YARS1, FNBP1, BAZ1B, SF3B3, NUCLEOLIN, PPP1R15B, EEF2, MTHFD1, CLGN, SMARCA2, NUP205, ADAR, USP7, XRCC5, HNRNPM, EEA1, AHCTF1, ACO2, DNAJC13, EPRS1, SUPT16H, NUP210, TP53BP1, SERPINB11,
SYNE3, MYBBP1A, DHX9, NUP93, DOCK11, DOCK10, PGK1, XRCC6, SPATA17, ACTN1, STIP1, HSPD1, WASHC5, UBA6, UBA1, SUPT5H, DCTN1, MYCBP2, SSB, AP2B1, LTA4H, LMNB2, LMNB1, HIP1, UGGT2,
UGGT1, P4HB, CFAP57, EFS, VCP, GLG1, MYO1D, HSP90B1, ZNF343, NES, EFTUD2, APOBR, TPM3, NEFH, COPB1, HNRNPUL2, ARHGAP45, PDCD11, ACLY, PRPF6, TRIM29, CANX, USO1, ARHGEF2, IPO5,
NOP56, EIF3CL, C22orf23, PYGB, NPEPPS, VARS1
